replisome
Homo sapiens, Harmonizome dataset COMPARTMENTS Curated Protein Localization Evidence Scores

A multi-component enzymatic machine at the replication fork which mediates DNA replication. Includes DNA primase, one or more DNA polymerases, DNA helicases, and other proteins. (Gene Ontology, GO_0030894)

Set type: cellular component
Association: protein-cellular component associations by integrating evidence from manual literature curation
Measurement: association by literature curation

Genes (18):
- CHRAC1 (chromatin accessibility complex subunit 1)
- POLD3 (DNA polymerase delta 3, accessory subunit)
- POLA1 (DNA polymerase alpha 1, catalytic subunit)
- POLE4 (DNA polymerase epsilon 4, accessory subunit)
- POLE2 (DNA polymerase epsilon 2, accessory subunit)
- POLE (DNA polymerase epsilon, catalytic subunit)
- RPA4 (replication protein A4)
- POLE3 (DNA polymerase epsilon 3, accessory subunit)
- RPA2 (replication protein A2)
- RPA3 (replication protein A3)
- RPA1 (replication protein A1)
- PURB (purine rich element binding protein B)
- PURA (purine rich element binding protein A)
- MCM3 (minichromosome maintenance complex component 3)
- POLA2 (DNA polymerase alpha 2, accessory subunit)
- NEXMIF (neurite extension and migration factor)
- POLD1 (DNA polymerase delta 1, catalytic subunit)
- POLD2 (DNA polymerase delta 2, accessory subunit)
